Gene set: HEP3B217 LIVER
Species: Homo sapiens
Database: Enrichr library Cancer Cell Line Encyclopedia
Set type: genes highly expressed in a cancer cell line relative to other lines
Resource: https://portals.broadinstitute.org/ccle/home

Genes (221):
SERPINF2, F5, MAS1L, APOB, VNN3P, SLC7A9, TTR, CEBPA, MST1L, CGA, SLC4A4, SERPIND1, NR0B2, NPPB, LOC100506718, PCSK6, ABCC6, KLHL34, LOC100506553, ETNPPL, APOC3, CAPS2, CHRNA2, FRAS1, C2,
FBN3, ANGPTL8, CER1, HJV, DACT2, DUSP9, KIF13A, DLK1, TAS2R3, OTOGL, GPER1, ALPK3, PTGDR2, KRT23, SULT1C4, FHIP1B, PLA2G12B, WNT8A, DCDC2, BASP1-AS1, ORM2, C5, SERPINA7, ASGR1, FYB2,
ACSS3, SERPINA5, FGA, HABP2, ENPP2, AGTR1, TAC4, PROC, VPS54, IGDCC3, CNGA4, TMEM86B, CHST13, FGFR4, HORMAD2, PAQR9, ZNF135, PROM1, ESPN, ANGPTL3, WNK1, MIA2, SLC39A5, NLRP14, GPC3,
KISS1R, PPP6R3, MAOB, GLUD2, ARL5B, FUT5, TMPRSS6, LILRB5, FGL1, TF, CTNND2, AMT, CUX2, C8G, ACKR5, GOLT1A, TM4SF4, NAT8B, HPX, SLC6A19, LIPC, PNMA8B, SLC22A9, ADCY10, VTN,
LOC389332, FZD5, VIL1, TRPV4, PAH, HNF4A, LOC100505659, ELOVL2, NR5A2, C20orf181, CDKN1C, RBP4, THPO, SNORD8, PRRG3, AMBP, SLC15A1, ZNF281, GREB1, GC, AHSG, MBNL3, SPATA31H1, CALR3, MYRF,
B3GAT1-DT, CKM, LOC150197, CPB2, TTC23L, APOE, KNG1, LGR5, IP6K3, HPD, SCN9A, BMF, SERPINA1, INSRR, NFYA, CHKA, EML4, UGT2A3, TM4SF5, AFP, ONECUT1, RBP5, FABP1, ORM1, CHST9,
ALB, PLIN4, TIPE1, H19, UBD, GHR, SPATA31F2P, ALDH8A1, CA7, NAT8, AKR1D1, TTLL2, CCL20, NADK2, ATP2B2, SPACA3, PNMA3, PLEKHH2, SERPINA10, PROX1, C2orf72, B4GALNT4, F11, SERPINA6, APOA1,
FTCD, AGT, LECT2, MBL2, APOA2, FGB, FETUB, NTS, ARID3A, LINC00261, LOC127841, SLC2A2, SOBP, ANO2, KLB, APOH, FMO1, FGG, MST1, AMDHD1, GAS6-DT, PROZ, HPN, CRYAA, C4BPA,
SLC5A9, F10, FGFR3, ASGR2, F7, UGT2B4, NR1H4, TMED6, TAFA4, MTTP, ITIH2, FBXL21P, HAL, F2, NPC1L1, A1CF, SHPK, SLC30A10, INHBE, VWCE, MEIOB
